# albuminuria

Organism: Homo sapiens
Source: Harmonizome dataset GAD Gene-Disease Associations
Set type: disease
Association: gene-disease associations curated from genetic association studies
Measurement: genetic association by data aggregation from genome-wide association and other genetic association studies

The presence of albumin in the urine, an indicator of KIDNEY DISEASES. (Experimental Factor Ontology, EFO_0004285)

Genes (33):
- ACE (angiotensin I converting enzyme)
- ADAM23 (ADAM metallopeptidase domain 23)
- AGT (angiotensinogen)
- AGTR2 (angiotensin II receptor type 2)
- CCL5 (C-C motif chemokine ligand 5)
- CCSER1 (coiled-coil serine rich protein 1)
- CDKAL1 (CDKAL1 threonylcarbamoyladenosine tRNA methylthiotransferase)
- CLEC1B (C-type lectin domain family 1 member B)
- CUBN (cubilin)
- DECR1 (2,4-dienoyl-CoA reductase 1)
- DISC1 (DISC1 scaffold protein)
- DOK5 (docking protein 5)
- DPP4 (dipeptidyl peptidase 4)
- EFHC1 (EF-hand domain containing 1)
- EIF3A (eukaryotic translation initiation factor 3 subunit A)
- FGD4 (FYVE, RhoGEF and PH domain containing 4)
- GLI3 (GLI family zinc finger 3)
- HS6ST3 (heparan sulfate 6-O-sulfotransferase 3)
- MALRD1 (MAM and LDL receptor class A domain containing 1)
- MICU3 (mitochondrial calcium uptake 3)
- MREG (melanoregulin)
- NPAS3 (neuronal PAS domain protein 3)
- NPHS2 (NPHS2 stomatin family member, podocin)
- NPPA (natriuretic peptide A)
- PTPRK (protein tyrosine phosphatase receptor type K)
- RAD54B (RAD54 homolog B)
- RPH3A (rabphilin 3A)
- SELP (selectin P)
- SLC35F3 (solute carrier family 35 member F3)
- SLC35F4 (solute carrier family 35 member F4)
- SMIM23 (small integral membrane protein 23)
- SPAG16 (sperm associated antigen 16)
- SSBP2 (single stranded DNA binding protein 2)
